microRNA set: positive regulation of canonical Wnt signaling pathway (GO:0090263)
Species: Homo sapiens
Database: miEAA, GO Annotations mature

microRNAs (3):
hsa-miR-145-5p, hsa-miR-26a-5p, hsa-miR-501-5p
